# MAP kinase kinase activity

Organism: Homo sapiens
Source: Gene Ontology annotations
Aspect: molecular function
Evidence codes: IBA biological aspect of ancestor; IDA direct assay; IEA electronic annotation; IMP mutant phenotype; NAS non-traceable author statement; TAS traceable author statement

Catalysis of the concomitant phosphorylation of threonine (T) and tyrosine (Y) residues in a T-X-Y motif in the activation loop of a MAP kinase (MAPK) substrate.

Genes annotated directly (17):
- BRAF (B-Raf proto-oncogene, serine/threonine kinase): enables, IMP PMID:29433126
- MAP2K1 (mitogen-activated protein kinase kinase 1): enables, IDA PMID:28166211; IDA PMID:8388392; IEA; IBA
- MAP2K2 (mitogen-activated protein kinase kinase 2): enables, IDA PMID:8388392; IEA; IBA
- MAP2K3 (mitogen-activated protein kinase kinase 3): enables, TAS PMID:7839144; IDA (part of stress-activated protein kinase signaling cascade; occurs in cytoplasm; has input MAPK11; has input MAPK14; directly positively regulates protein serine/threonine kinase activity) PMID:8622669; TAS; IEA; 1 more
- MAP2K4 (mitogen-activated protein kinase kinase 4): enables, IEA; IBA
- MAP2K5 (mitogen-activated protein kinase kinase 5): enables, IEA; IBA
- MAP2K6 (mitogen-activated protein kinase kinase 6): enables, TAS PMID:10848581; IDA (part of p38MAPK cascade; directly positively regulates MAP kinase activity) PMID:11460167; IMP PMID:8622669; IDA PMID:8663074; 5 more
- MAP2K7 (mitogen-activated protein kinase kinase 7): enables, IDA PMID:9535930; IEA
- MAP3K7 (mitogen-activated protein kinase kinase kinase 7): enables, IEA
- MAP3K9 (mitogen-activated protein kinase kinase kinase 9): enables, NAS PMID:8477742
- MAPK10 (mitogen-activated protein kinase 10): enables, TAS PMID:7826642
- MAPK14 (mitogen-activated protein kinase 14): enables, TAS PMID:10706854
- MAPKAPK3 (MAPK activated protein kinase 3): enables, TAS PMID:10781029
- MAPKAPK5 (MAPK activated protein kinase 5): enables, TAS PMID:9628874
- PAK3 (p21 (RAC1) activated kinase 3): enables, IDA PMID:21177870
- PBK (PDZ binding kinase): enables, IEA
- SBK2 (SH3 domain binding kinase family member 2): enables, IBA

Identifier: GO:0004708
Synonyms: ERK activator kinase activity; MAPK activator activity; MAPKK activity
Parent terms: is a protein serine/threonine/tyrosine kinase activity
Child terms with annotated genes: JUN kinase kinase activity (2)
